# Wnt signalosome

Organism: Mus musculus
Source: Gene Ontology annotations
Aspect: cellular component
Evidence codes: IBA biological aspect of ancestor; IC inferred by curator; IDA direct assay; IEA electronic annotation; ISO sequence orthology; ISS sequence or structural similarity; NAS non-traceable author statement

A multiprotein protein complex containing membrane-localized Wnt receptors and cytosolic protein complexes, which is capable of transmitting the Wnt signal. Contains at least a Wnt protein, LRP5 or LRP6, a member of the Frizzled (Fz) family, Axin and and a Dishevelled (DVL) protein.

Genes annotated directly (12):
- Adgra2 (adhesion G protein-coupled receptor A2): part of, ISS; IBA; IEA; ISO
- Axin1 (axin 1): part of, IDA PMID:22899650
- Ctnnb1 (catenin beta 1): part of, IDA PMID:22899650
- Dvl1 (dishevelled segment polarity protein 1): part of, IDA PMID:22899650
- Dvl3 (dishevelled segment polarity protein 3): part of, IDA PMID:22899650
- Gsk3b (glycogen synthase kinase 3 beta): part of, IDA PMID:22899650
- Lrp6 (low density lipoprotein receptor-related protein 6): part of, ISO
- Lrrk2 (leucine-rich repeat kinase 2): part of, IDA PMID:22899650; IEA; ISO
- Mamdc4 (MAM domain containing 4): part of, IDA PMID:38787854
- Reck (reversion-inducing-cysteine-rich protein with kazal motifs): part of, IDA PMID:30026314
- Wnt1 (WNT family member 1): part of, IC PMID:10557084
- Wnt3a (WNT family member 3A): part of, IC PMID:10557084; NAS PMID:22899650

Identifier: GO:1990909
Synonyms: LRP5/6 signalosome; Wnt signalosome complex; Wnt-LRP5/6 signalosome
Parent terms: is a protein-containing complex
